Set: Familial LCAT deficiency ORPHA:79293
Species: Homo sapiens
Database: Enrichr library Orphanet Augmented 2021
Set type: genes associated with a disease
Resource: http://www.orphadata.org/

Genes (101):
- MAN2C1 (mannosidase alpha class 2C member 1)
- SLC12A4 (solute carrier family 12 member 4)
- SYMPK (symplekin scaffold protein)
- ATG2A (autophagy related 2A)
- ZFTRAF1 (zinc finger TRAF-type and ring finger containing 1)
- CYP2D6 (cytochrome P450 family 2 subfamily D member 6 (gene/pseudogene))
- CENPT (centromere protein T)
- RDH5 (retinol dehydrogenase 5)
- WDR81 (WD repeat domain 81)
- HPX (hemopexin)
- MBD6 (methyl-CpG binding domain protein 6)
- LENG8 (leukocyte receptor cluster member 8)
- PPP1R12C (protein phosphatase 1 regulatory subunit 12C)
- CSAD (cysteine sulfinic acid decarboxylase)
- KMT2B (lysine methyltransferase 2B)
- MOGS (mannosyl-oligosaccharide glucosidase)
- LZTR1 (leucine zipper like post translational regulator 1)
- WASH2P (WASP family homolog 2, pseudogene)
- TMPRSS9 (transmembrane serine protease 9)
- ACAP3 (ArfGAP with coiled-coil, ankyrin repeat and PH domains 3)
- PGGHG (protein-glucosylgalactosylhydroxylysine glucosidase)
- ACBD4 (acyl-CoA binding domain containing 4)
- TAF1C (TATA-box binding protein associated factor, RNA polymerase I subunit C)
- SPPL2B (signal peptide peptidase like 2B)
- PPP6R2 (protein phosphatase 6 regulatory subunit 2)
- ITIH3 (inter-alpha-trypsin inhibitor heavy chain 3)
- EML3 (EMAP like 3)
- TMEM150A (transmembrane protein 150A)
- PIDD1 (p53-induced death domain protein 1)
- CCNL2 (cyclin L2)
- FHIP2B (FHF complex subunit HOOK interacting protein 2B)
- SLC39A13 (solute carrier family 39 member 13)
- ADAMTSL4 (ADAMTS like 4)
- C4A (complement C4A (Chido/Rodgers blood group))
- TYK2 (tyrosine kinase 2)
- CLASRP (CLK4 associating serine/arginine rich protein)
- SH2B1 (SH2B adaptor protein 1)
- RFNG (RFNG O-fucosylpeptide 3-beta-N-acetylglucosaminyltransferase)
- NAGLU (N-acetyl-alpha-glucosaminidase)
- REXO1 (RNA exonuclease 1 homolog)
- FAM193B (family with sequence similarity 193 member B)
- COL18A1 (collagen type XVIII alpha 1 chain)
- LY6G5B (lymphocyte antigen 6 family member G5B)
- SYVN1 (synoviolin 1)
- ZSWIM8 (zinc finger SWIM-type containing 8)
- AGER (advanced glycosylation end-product specific receptor)
- C8G (complement C8 gamma chain)
- ARSA (arylsulfatase A)
- CTDSP1 (CTD small phosphatase 1)
- HDAC10 (histone deacetylase 10)
- TMEM86B (transmembrane protein 86B)
- SKIC2 (SKI2 subunit of superkiller complex)
- SLC38A10 (solute carrier family 38 member 10)
- CIC (capicua transcriptional repressor)
- ASPSCR1 (ASPSCR1 tether for SLC2A4, UBX domain containing)
- FAM229A (family with sequence similarity 229 member A)
- PTPN23 (protein tyrosine phosphatase non-receptor type 23)
- PRSS53 (serine protease 53)
- TEPSIN (TEPSIN adaptor related protein complex 4 accessory protein)
- POFUT2 (protein O-fucosyltransferase 2)
- CYP2D7 (cytochrome P450 family 2 subfamily D member 7 (gene/pseudogene))
- MAMDC4 (MAM domain containing 4)
- TMEM259 (transmembrane protein 259)
- LCAT (lecithin-cholesterol acyltransferase)
- ARFGAP1 (ARF GTPase activating protein 1)
- RBP5 (retinol binding protein 5)
- GIGYF1 (GRB10 interacting GYF protein 1)
- AP2A1 (adaptor related protein complex 2 subunit alpha 1)
- DPP9 (dipeptidyl peptidase 9)
- PCED1A (PC-esterase domain containing 1A)
- TUBGCP6 (tubulin gamma complex component 6)
- CLCN7 (Cl-/H+ antiporter 7)
- MAN1B1 (mannosidase alpha class 1B member 1)
- IL11RA (interleukin 11 receptor subunit alpha)
- SCNN1D (sodium channel epithelial 1 subunit delta)
- SELENOO (selenoprotein O)
- GLI4 (GLI family zinc finger 4)
- MST1P2 (macrophage stimulating 1 pseudogene 2)
- ULK1 (unc-51 like autophagy activating kinase 1)
- TBC1D17 (TBC1 domain family member 17)
- NRBP2 (nuclear receptor binding protein 2)
- ITIH4 (inter-alpha-trypsin inhibitor heavy chain 4)
- PIEZO1 (piezo type mechanosensitive ion channel component 1 (Er blood group))
- RIPOR1 (RHO family interacting cell polarization regulator 1)
- ACADVL (acyl-CoA dehydrogenase very long chain)
- SLC2A4RG (SLC2A4 regulator)
- PLIN4 (perilipin 4)
- MST1 (macrophage stimulating 1)
- TJAP1 (tight junction associated protein 1)
- LMF2 (lipase maturation factor 2)
- HDAC7 (histone deacetylase 7)
- DMPK (DM1 protein kinase)
- EFEMP2 (EGF-like fibulin extracellular matrix protein 2)
- SNRNP70 (small nuclear ribonucleoprotein U1 subunit 70)
- RXRB (retinoid X receptor beta)
- ZNF692 (zinc finger protein 692)
- VPS9D1 (VPS9 domain containing 1)
- D2HGDH (D-2-hydroxyglutarate dehydrogenase)
- NUCB1 (nucleobindin 1)
- PNPLA2 (patatin like domain 2, triacylglycerol lipase)
- ZDHHC8 (zDHHC palmitoyltransferase 8)
